Organism: Homo sapiens
Source: GTRD 20.06 (part 6 of 6)
Method: at least one ChIP-seq meta-cluster of the factor in the promoter, -1000 to +100 bp from the transcription start site

Bound genes, continued:
RPSA, AGPAT3, VCP, ENSG00000253677, LOC651644, REP15, GMPS, SLC39A8, TAF12, ENSG00000267740, LINC00870, BFAR, MTURN, OR5G5P, AC008703.1, PTPRF, AFDN, RBBP8, AJAP1, AC105384.1, DHFR2, ALG14, MUL1, CDNF, LOC100507250,
ENSG00000276923, ENSG00000225742, LOC105375070, PSMB3, CDC42SE1, LGALS4, AC104777.1, CBR3, ZNF561, LOC124900267, ALKBH5, NR1H3, ENSG00000277511, MTIF2, SAMMSON, ENSG00000224032, DOCK10, AL121759.2, NDP, AL033504.1, TMEM17, RNASEH1-DT, RPL29, MED17, SPOPL,
BLOC1S5, LINC02410, CCNL2, CERS5, SFMBT1, PGRMC2, AC010401.2, PIGW, FBXL20, LOC644456, OR4A12P, CA5B, EPDR1, ENSG00000257287, YIPF3, CLDN12, TSPYL2, IDE, SCHIP1, ATL1, TDP1, GREM1-AS1, MEOX1, NFE2L3, AC018926.2,
MIR181A2HG, GPR19, GPI, SNAPC3, SCAMP4, COPRS, SLC6A6, LINC02343, ZFP62, NR2C2, POLR2J4, LINC02652, LRIG2, ST3GAL5, SEC31A, ARAP1, TMEM179B, DPH2, DRC3, AC022509.4, NEXN, AC129492.2, ENSG00000241990, MATCAP2, MT-ATP8,
SH3D19, GUCD1, DRD3, ENSG00000197912, ODAD3, AP003774.1, KPNB1-DT, RFC4, ENSG00000244561, SMARCA4, ENSG00000267150, CAMSAP1, COL4A6, PSMB6, ENSG00000225384, MRPL19, RPS27P30, SFI1, SCG2, RPA4, ENSG00000181135, ZNF691, KDM1A, ENSG00000255280, AIDA,
ENSG00000260899, ENSG00000228903, ZNF433, RN7SL375P, ENSG00000262879, SVIP, HES6, LOC93463, UFC1, LOC124900422, DORIP1, AL132989.1, TSPAN31, HOXB-AS3, IGF1R, YME1L1, MTND6P2, ARIH1, DGKD, IFNA8, TTC3, AC130710.1, ENSG00000237854, ENSG00000223514, RPL7P37,
ERCC3, GPR180, PCDHGA8, RNU6-972P, TIRAP-AS1, ZNF800, HNRNPA1P57, MT-ND5, PSMD8, LAS1L, WDR81, BMPR1A, CELSR2, TCAF1, SNRPC, NSUN3, TAPBP, NXT2, ALDH1L1, MAPKAP1, MT-TC, ENSG00000254268, ENSG00000231916, ZNF687, QTMAN,
KIAA0408, OR8H3, IFT57, INTS10, ENSG00000233860, SELENOTP2, ARG1, AL450469.1, SNHG7, CFDP1, AMN1-AS1, ITGB8, RAD51D, AGO1, IQGAP1, AC010719.1, ENSG00000218976, MTND4P28, ENSG00000275839, RNU6-142P, H3P30, ENSG00000229751, IDH3B, ZNF451, ENSG00000223506,
ENSG00000237163, ANP32A, LAPTM4A, AC096920.1, ZNF8-DT, AF121898.1, AC048383.1, RPS17P13, CCN1, ARHGEF7-AS2, DLG3-AS1, ZNF280D, CABYR, LINC02863, ADISSP, ZNF337, RLIM, SDR16C6P, C17orf100, HINT2, MRPS25, RNU4-24P, LINC03007, ZDHHC12, ENSG00000205754,
MAD2L2, NIPSNAP3B, POLR1H, SMIM10L2B, CASTOR3P, AP2A1, INTS6L, ENSG00000258704, AC010307.3, SPTBN2, ATP8B1-AS1, AC015795.1, ENSG00000267166, OCIAD1, AC103764.1, AFG1L, RPL5P6, PPP4R3B-DT, TOR1A, SNHG16, ENSG00000236714, AL138895.1, ENSG00000253553, METTL5, S100A9,
RASSF2, H4C8, PDSS2, NR1H4, ZNF571, AP006565.1, FAM3B, TPRN, LIN7A, PTPN21, SIAH1, PIEZO2, CHCHD3, ENSG00000236643, LINC01354, MAPRE1, GALNT18, LINC02724, GPN3, C5orf63, NPHP3, TDRD1, NSUN6, OSMR, PCMTD1,
ATMIN, ADGRA2, RNU6-699P, DMAC1, CCHCR1, RPS5, INTS4, COASY, RNU6-32P, CRPPA, LYSMD1, EFCAB11, NARF-AS2, LTV1, CGN, GPR137C, LOC124906345, AC068880.2, ENSG00000229131, LSM6, PPIB, PAK1IP1, EIF2B5, SLC25A1, FBXO25,
ST3GAL1, KLHDC8B, NAALADL2-AS3, AC073062.1, LOC124900235, MIR365BHG, INO80D, ENSG00000273623, BROX, A1CF, RNA5SP294, SEC31B, SNX27, CHSY1, AC008494.2, SLC7A5, EARS2, LINC00879, CDH10, RNF169, MRPL44, ENSG00000225511, METTL3, PRH1, ABHD2,
AC008686.1, ENSG00000228791, NCOR2, ENSG00000275980, GCFC2, ZNF143, KLF17P2, RTL8A, SEL1L2, UGT3A1, S100PBP, APOL2, ENSG00000171570, MNMIP1, AIRN, VAC14, TMEM38B, ENSG00000257379, BCL2, PLSCR1, ENSG00000241975, H2BC17, LIAS, ENSG00000228393, BBS5,
ENSG00000254953, SEPHS2, PVT1, ENSG00000262703, ARFGEF1, XXYLT1, EIF3E, ACTRT3, ALG5, RNF128, SPIRE1, C11orf86, ZFP36, SIPA1L1, SLC5A5, LRRTM3, TMEM266, SNORD88C, SCGB2A1, COL4A2, OR2J1, ENSG00000233491, UBE3B, USP8P1, NRXN1,
SPHK2, NET1, TMEM170A, SMAD1, CYTH3, PYGO2, OSBPL6, THAP6, VPS16, GCDH, LRRC8A, ITPRIP, ZNHIT2, ENSG00000258186, PHYKPL, CHIC1, CT66, POLR3A, MCM8-AS1, C3, SSPN, PRR4, PABIR1, GRPEL1, ALG1L9P,
SIRT1, SARM1, ENSG00000197258, H4C16, ENSG00000224647, NR1I2, ARL5A, LINC01370, ENSG00000254275, UFL1, ENSG00000236445, RPL28, CDC26, POU2F2, HDAC1, AC090983.1, NRIP3-DT, ENSG00000273269, KRT18P5, AC132216.1, MARCHF6, PPIP5K2, EPC2, KRT1, MAF1,
NRL, ENSG00000283224, IGHV3-64, UBXN1, NFE2L1, RBM41, DYNLT3, HLA-DMA, AL161937.1, MTO1, RNU6-1301P, LINC02418, HLX-AS1, SV2B, AC113398.2, AURKAIP1, CMC4, AC008443.4, AC084211.1, PAPLN, NUDT11, ELK3, TRAPPC2B, USP10, CMKLR2,
STOML1, PCP4, LOC124905290, AC104472.1, ATOH8, ENSG00000253912, RIPOR3-AS1, ENSG00000228502, POU2AF1, PXMP2, AC022182.1, AL513211.1, CRTAP, TPM4, LOC101927879, LFNG, ETV1, SRRM1, CCDC120, SUMO2P14, ABRAXAS1, ENSG00000241202, TCEAL8, TEKT3, CD81,
RNU6-1288P, AL022318.1, DIAPH2, AC100768.1, UTRN, ENSG00000240052, AC023158.2, ENSG00000283408, RHOBTB2-AS1, NDUFAB1, TEX10, APOD, RPS15A, SLC48A1, ENSG00000237980, COMMD9, SLX9, SINHCAF, NALT1, DNAJB5, AEBP2, ASB7, ELL2, FAM3A, MAGI1,
ENSG00000269859, PDE4B, NF2, EXOC1, ARG2, SNHG25, SERTAD4, MEX3C, MT-TL1, PANK2, VIPAS39, ENSG00000258778, BCAR3, SMIM47, CCND3P2, MRPL48, AL592466.1, ENSG00000225046, LINC02454, AC125603.1, VTRNA1-1, ENSG00000283246, FAM225A, ENSG00000232963, RGS14,
KLLN, CCDC59, KRABD4, DYNAPP2, ANKRD24, ABHD4, ZC3H4, ENSA, GZMB, RPLP0, CAP2, LOC100505985, SRPK2, ABCF3, AL357140.2, EIF4A1, LCMT1-AS1, AL357033.1, ENSG00000263252, SNX18, PSD3, SCARA5, ADH7, ADPRS, ENSG00000279719,
AF274854.1, CCDC142, PPM1K-DT, MT-TQ, RPP30, RECQL5, LOC105374971, CLASP1, OLAH, ENSG00000226840, NOL11, ENSG00000256681, PIP4P1, SSNA1, RN7SL342P, LAMTOR4, ENSG00000256353, OXLD1, MIRLET7C, ABCC3, DPM1, VTRNA1-3, ANP32E, TRIM52, HUNK,
FGGY, MBD5, ENSG00000241362, XPNPEP3, PSCA, KIAA2013, PPM1L, SPINDOC, MTCO2P1, NKAIN4, AGBL5, RNU6-360P, GABARAPL1, PTDSS1, NSG2, POLR1F, ZNF141, KTI12, PTPN23, FAM174A-DT, SKIL, ATP2B2, LOC124902062, PRELID3A, SLC9A1,
RPAP1, CIPC, RBM4B, UTP14A, ENSG00000260265, A2MP1, BBX, OLMALINC, CRYGEP, DCC, ZNF816, SBDSP1, SATB1, AL136987.1, GOLM1, PHLDA2, IQCE, ACAD10, AC004054.1, RBMX2P1, ENSG00000265743, RFX3, EFCAB8, FAXDC2, LOC124900275,
TRMT5, TSC22D1-AS1, NAB1, EXD2, RN7SL397P, CEP250, ENSG00000250546, ANXA2R-AS1, ZFAND3-DT, NHLRC3, LOC124900306, MN1, FEV, ENSG00000282827, ENSG00000280187, RGPD2, UBQLN1, THG1L, MEIS1, TTI2, SLC35B3, LRIG3, RNU6-582P, SPESP1, SAAL1,
KANSL2, UBE2Q2, CD320, SLX4IP, ENSG00000258568, ZNF226, DCDC2, SPEN, TMEM60, PUS3, PPP1R26-AS1, ENSG00000248278, VPS52, AC021483.2, SPEF1, MIR6508, TMEM185B, SLC43A1, ENSG00000272086, AL732292.2, CAPNS1P1, GSTK1, RPS19BP1, NSMCE1, POU2F1,
ENSG00000178636, ENSG00000226965, CEP104, SRRM4, AC012409.4, AC010325.2, SNORD55, FGL1, ENSG00000228782, ENSG00000281010, MIR450B, AC053503.5, MCCC2, TEAD1, LOC105375523, RNA5SP89, SNORD19, TMEM205, ENSG00000281721, ENSG00000249601, MOSPD3, AC098934.4, AOC2, ENSG00000275011, PDZD11,
ENSG00000268750, BHLHE41, UBE2D1, REST, SNORD61, BRWD1, ENSG00000179420, ZNF211, ARNT2, CREB3L4, TBC1D13, IRF2BP1, ST8SIA3, USP27X-DT, ENSG00000235629, SREBF1, PEDS1-UBE2V1, ZDHHC5, SYTL5, LAT2, RNU4-84P, ENSG00000261420, SORBS1, TMEM65, RNU6-107P,
ZNF382, FOLH1, NUP214, ITPRID2, SLC7A13, GUSBP2, SIRAL2, POGLUT2, PSMD2, GOLGA7, UBE2V2, PTCD2, LRFN2, DDX12B, C6, ENSG00000268107, CUL1, NCAPD2, AC008897.2, USP14, CYB561A3, ENSG00000280378, IMPG1, FUT4, ENSG00000267550,
H3-3B, RAP1A, KAZALD1, MAP3K4-AS1, ENSG00000275929, ACLY, KLKP1, PLPP6, TRPS1, NETO1, PEX6, ALDOA, UMAD1, ZNF271P, AP5Z1, PIK3R1, KRT20, SUCLA2, MAPK9, CFAP65, RNU6-2, PTBP3, ARRDC1, USP33, BDKRB2,
AC025265.2, AKR7A2, ENSG00000214772, CA1, DTL, NIFKP4, AL451127.1, LINC02366, RPL5P24, PPP4R1, ENSG00000278773, CFAP52, MCRIP1, GTPBP6, AC079910.1, SCNN1A, SCUBE2, AL359878.1, PPT2-EGFL8, MRRF, ENSG00000233730, RAB3IP, SHROOM3, TMX2-CTNND1, PTPN23-DT,
ZWILCH, PLEKHG2, AC012467.1, RN7SL169P, ENSG00000224896, UNG, PTPRQ, ENSG00000261431, NUBP2, R3HDM1, KIAA1586, RNU1-20P, DZANK1, MAP4K1, PLXNA2, LINC02845, SLC23A1, AK4, NAGK, ENPP7P8, ENSG00000212127, CCDC174, ZMAT2, LINC01654, SULT4A1,
H1-2, AKAP3, LOC102723670, ENSG00000242602, ENSG00000224080, CHEK2, HMGXB3, ANK2, CALU, LOC122526780, FMNL3, ENSG00000249776, ZBTB10, ENSG00000262099, NR2C1, TIMM23B, SNX10, RPN2, SLC7A6, ZNF844, MIR4755, CTNNBL1, PIGA, RAD17, PNLIPRP3,
APBA2, EEA1, SEC63, C1orf174, OVOL1, RNGTT, UBE2B, MIR3680-1, ENSG00000241636, RASSF6, SLC25A45, IDH1, TAF6, C1QTNF6, ZGPAT, ING4, NXT1, ENSG00000225858, TTC16, AC068790.6, AC079921.2, DPY30, JAKMIP1-DT, LPAR6, TM4SF1,
PAM, LINC00970, PTP4A1P3, ENSG00000259467, RTN1, LINC01069, ARMCX3, RNF111, RNF6, ZNF239, RREB1, ESR1, ENSG00000244541, MAPT, WEE1, ST8SIA6-AS1, MIR6081, ADH5P3, AC002511.1, SLC25A11, AGFG1, STBD1, FSD1L, MBD3, MIR8059,
SLC15A2, PMS2P4, SLC25A4, AC097491.1, DNMBP-AS1, SETD4, KGD4, YAP1, AOC3, AC055811.3, RNU6-296P, DIXDC1, AL157392.5, CP, ENSG00000228638, PEX13, TXNDC11, HNRNPCP8, PPARGC1A, RAB38, MAP4K2, TNFAIP2, RNU6-1181P, RAPH1, AC114401.1,
AC025283.2, TMEM202, KRT84, RNU6-1318P, GTPBP8, ENSG00000231840, TSPAN33, AKAP2, PSME2, C15orf40, SLC35E3, DNAH5, APLNR, SLFN5, TCTN1, ZNF564, TYW3, COXFA4L3, JPH3, AC243967.3, ANKRD54, LENG8-AS1, REPIN1, AC017083.1, ENSG00000277324,
TARBP2, SAFB, MARS1, ENSG00000250563, EMX2OS, MLEC, RPS27, SDHB, CRAT, RERG, METTL8, GLYR1, FANCB, CABLES1, AL391704.1, SP8, SYMPK, LINC03013, RPS15P6, PDXP-DT, ETV5, ENSG00000249330, ZMAT5, CTXND1, ORMDL3,
ZNF493, LLGL2, RCOR2, ELP3, SLC12A7, ENSG00000255014, ENSG00000248238, FLNB, MIMS2, NIPA2, SNORA41B, RNF130, ENSG00000238287, POLD3, MIR4733, APLP1, USP20, ENSG00000228098, ENSG00000271991, FRAS1, NGRN, UST, STAT3, DR1, ITGB2,
LOC124902108, ABTB2, EFCAB7, DBP, SRGAP2, RPS23P8, FIP1L1, PDXP, CZIB-DT, SHB, OSBPL3, CREB1, SMG8, C5orf24, ENSG00000253320, AC073323.1, HACL1, EFHD1, SF3B5, SVEP1, ENSG00000279850, SPECC1L, NDUFB9, BCL2L12, SNORD15A,
ZNF329, OMA1, MED30, LINC01562, RNU6-89P, TRIB1, ENSG00000231170, ORC3, DUSP5, RNY1P13, TRAPPC6A, GUCY2C, CCT7, ENSG00000253778, POF1B, SEPTIN7P13, SMIM20, ENSG00000281348, LHX2, CHLSN, ANKRD18B, SUV39H1, KRTAP19-6, NDFIP2, HGD,
TMTC4, PYGL, KLHL12, ITPR3, CPEB3, RPL21P99, AZI2, H2BC8, ZNF8, DNAJC28, HCFC2, ST18, HNRNPUL2, ENSG00000172014, TTC39B, SPTLC3, ENSG00000280429, ZC2HC1C, LOC101926907, AC027088.2, RN7SKP115, ABCB8, ENSG00000232855, TSEN2, MYL6B-AS1,
SCRIB, ZNF25, RNU1-150P, ENSG00000258826, TRIM69, LINC01587, STXBP5-AS1, ZNF878, EPB41L5, CHCHD5, ACO2, FRS3, ADGB, RDX, GGH, LOC100421273, NT5C, CYTH1, ARHGEF2, RPL19P8, H2BC12, MRPL11, NEURL4, AOX1, AC134407.1,
IRF3, RMDN1, AGRN, AC114956.3, DOCK7, HMGN1P13, ADAP2, AC022166.2, TMEM45A, PCED1B-AS1, RPL7, OGFOD3, ENSG00000232096, ENSG00000212371, PHF14, ZNF324B, ITPRID1, CDS1, RNF103-CHMP3, DCTPP1, CTDSP1, RN7SL285P, SYTL1, MPND, EFL1,
CBX8, GAS1, RNU2-37P, NOP58, KCNG3, TM9SF4, LOC124900522, AC093496.1, KANSL1-AS1, HOMEZ, ENSG00000275589, ENSG00000232908, C11orf24, AGBL4, PTK2B, IGHV3-30-2, CHRNB4, PIGF, ENSG00000255418, SLC39A6, ENSG00000256155, SPRED2, USP49, PACSIN2, CEP57L1,
NINL, ABHD12B, ENSG00000269373, NREPP2, SH3BGRL2, AKAP9, TRAJ8, SRD5A3-AS1, FHDC1, UBR2, CEP120, UCP2, ENSG00000279160, DDX47, SERPINB11, DSN1, SSBP2, PRMT7, PRIM2, TBC1D32, TPH1, AC079384.1, MICA, ENSG00000184220, RPP14,
RTN3, AC087620.1, CARMIL1, FHIP1A-DT, ENSG00000279673, PTBP1, EXT2, NHSL1, GSK3B, RN7SL1, ENSG00000255169, ATP5IF1, RPSAP23, BLOC1S1, RETREG2, FTX, FNBP1L, SRM, ZNF25-DT, GJA9, CCNL1, LINC01031, FBXO24, MIR4637, RN7SKP92,
FLOT2, LINC01703, MIR4727, AC091820.2, RNF38, IRS2, FRYL, RTKN2, CAP1P1, ENSG00000187534, FICD, VGF, CADPS, RNU1-115P, COMMD1, SMIM31, ARL4D, ENSG00000254929, SLC1A2, ENSG00000263958, SNHG5, PRTG, ULBP2, ELOF1, AFG3L2,
UBE2Q2P2, GNG5, WDFY3, S1PR1, FARS2-AS1, PON1, BLVRA, MIR4477A, AJ239318.1, RNF149, FASTKD5, PCDHB4, RPS10, MTCO3P12, FBXW11, DDX41, LINC01003, AC004551.1, RNU6-547P, STX16, DDX24, PFDN5, CHID1, AC025277.1, RXRA,
DLC1, AC012081.1, FBXO5, ENSG00000279631, NAF1, FAM133B, PLSCR4, ENSG00000255508, FGF13, SMC4, NEDD4L, AL023803.3, PRKAB1, RN7SL127P, H2AZ2-DT, ENSG00000269533, ADGRA3, WDR17, RNA5SP231, EML6, LOC105375743, ZNF622, AFF1, MTHFD2L, RASAL2-AS1,
CCNJL, ENSG00000236591, TXN, ENSG00000220412, PIAS3, HECTD4, CCDC102B, ENSG00000250519, MTERF3, AGAP3, RNU6-14P, FAM219A, C6orf136, DNAJC9, ARTN, HSPA8P17, NRAD1, ENSG00000279264, ENSG00000278877, ZNF653, BAIAP2, RGS3, DLST, UPP2, STIM2-AS1,
RPL26, AP3B1, PCNP, ENSG00000267239, FMO2, NAIF1, AC011473.3, HOXD8, PHACTR2, CHCHD2, MIR4429, ENSG00000279237, UGGT2, TMEM123-DT, NCSTNP1, KLRD1, RAB30, ASPHD1, TFB2M, RNU6-153P, NDUFB10P2, AC016773.1, RBM25, RNA5SP33, TTC6,
C19orf48P, RPE65, AL354984.2, MTND1P31, MAML1, ENSG00000283208, TUBE1, ENSG00000260774, ENSG00000248101, SLC16A11, AC134349.1, TTLL7, DOCK5, IFT140, ENSG00000249332, RNF186-AS1, PML, LINC02169, HDAC11, OR8Q1P, SMC2, LINC00343, AC026741.1, TMEM101, NDUFB3,
RANBP10, AC010267.1, AGBL1, ENSG00000272645, EIF4BP8, AL357033.3, ENSG00000280893, VSIG1, ENSG00000224366, SYNGAP1, LINC01903, FMR1, LOC124903420, LINC01133, BSG, CYREN, OR10Q2P, ENSG00000228322, SNUPN, ENSG00000277486, TUBA1C, CCSER1, TFAP2A, SNORD112, ZNF776,
MASTL, TRBV14, AC011498.1, ENSG00000203546, GLTC1, SS18, WASF2, ZFP64, HS1BP3, DNAJC1, ENSG00000269307, ERGIC2, ENSG00000273025, RP2, DMGDH, AC068057.1, WDR11-DT, GFM2, EIF2S3, ENSG00000256950, ATF6-DT, SELENOW, LOC107986448, ENSG00000255198, THAP11,
GPD1L, PPP1R10, TFG, ADIPOR2, ENSG00000234625, DCBLD2, GORASP2, UBE4B, PDZD2, TOMM20, ENSG00000248740, RTN2, FAM43A, MT-TS1, RUVBL1-AS1, ENSG00000225205, ENSG00000265574, RNU6-331P, ENSG00000242552, AC105389.1, HDAC9, AC020978.3, KATNA1, MDH1, BRCC3,
HSD17B6, PRKAG1, RPLP1, ENSG00000224579, ENSG00000279909, ASPM, ZXDC, CYP1B1, EIF2S1, ENSG00000214283, TOB2, RBM10, GARNL3, ZNF772, ENSG00000275592, PALMD, RPL21P94, LOC101927237, HSD17B10, MADD, FBXO15, ENSG00000255432, TSPAN12, ENSG00000226745, MACROH2A1,
KCNMB2, SCAMP1-AS1, MBTD1, NR3C2, DTYMK, CDC25B, LMAN2, AGTR1, SOCS5, ENSG00000265008, NIPAL1, ENSG00000283563, KLHL8, AC242426.2, MIR759, TDRKH, ENSG00000203709, DDX5P1, CCDC9, MED31, COMMD3, LOC124900329, RAB35, ENSG00000252296, PSEN1,
ENSG00000228262, ZNF417, SNAPC5, DGLUCY, PKD2L2, C5orf47, RPSAP42, NTRK2, ITIH5, EIF4G2, HUWE1, CFL1, ISX, MINDY2, GABRA6, GYS2, CAST, AADAT, RFC3, ENSG00000235497, SMIM15, ZNF587B, DAZAP1, PART1, RNU6-1257P,
ENSG00000214900, ENSG00000281676, AC022395.1, UBE2E3, DNASE1, SNX16, EFCAB13, IL22RA2, ADAMTS7P4, RNU6-161P, AHI1-DT, MEN1, ZNF669, TSPO, GC, AP003064.1, AC026462.4, UTP25, GBA1LP, BRD7, ARF4, HEIH, ZNF891, SLC6A19, ENSG00000213310,
PLPP3, AL360012.1, MTND5P11, SIRAL1, PRL, STAG3L4, DUSP21, HTD2, AL390254.1, NDUFC2-KCTD14, ZBTB9, LRRC1, NBPF3, TMT1A, KRT80, CENPU, VIRMA-DT, SCAMP5, CLUH, MKKS, ENSG00000274064, SLC2A9, ENSG00000258311, ZNF555, RNA5SP108,
LINC01849, ENSG00000254594, DYNLT2B, ENSG00000116957, MDGA2, ENSG00000233367, TEPSIN, PPP3CA-DT, LINC02029, ZCWPW1, ENSG00000224069, GATA2, ENSG00000236080, ROSSALIND, MAP3K1, AC011731.1, NKILA, SGSM1, MXRA8, RPRD2, SLC4A7, POLR2K, RPS27A, PPM1B, RAP2C,
PUDP, MT-TI, NUP42, ENSG00000229127, EIPR1, ANG, LINC01933, LINC02985, RNU7-188P, NPTN, SH2D4A, NAMPT, CLCN3, RBPMS-AS1, CC2D2A, AC011773.1, ENSG00000249582, SAFB2, CCDC88B, MAST4, MIR6715B, ENSG00000254732, RNU6-170P, HIRIP3, MEIOC,
RN7SL735P, EGLN3, CADM2-AS2, AC011591.1, MLC1, SNORD49A, TSNARE1, BIRC6, GLB1L3, WAPL-DT, HMGA1, MTM1, AC009948.3, AL358933.1, ENSG00000260565, ARHGAP11A, DCAF7, RNU6-952P, GK, APBB1, SKAP2, ENSG00000180150, AC008750.5, AGT, MIR6715A,
SPATS2L, LOC124905268, EVI2B, ZRANB2, ISY1-RAB43, EEF1G, TSTD2, BAZ2A, ENSG00000279617, VPS45, ENSG00000259059, DCTN4, SGF29, TUBAP11, RNA5SP304, MT-CYB, ITGB7, CMC1, LINC00543, RBM12B, ARMH1, ST6GALNAC3, TRIM28, CTB-30L5.1, TAAR5,
ESYT2, AC016405.2, ZDHHC8BP, LINC02831, ENOSF1, ALDH7A1, ENSG00000247199, TRAV40, HNMT, ZCCHC17, H2BC15, NEUROD4, ENSG00000225880, MT-TY, MIR4422HG, TMPRSS11D, TLR3, ENSG00000218187, TRIT1, MRPS9, LRRC7, EEF2K, C19orf47, RLF, NAA35,
URGCP-MRPS24, SREBF2, COX11, LOC100420845, ENSG00000259244, RBMY2MP, TRGV1, C12orf75, CERS6-AS1, LINC02733, ZNF527, METTL15, CSTPP1, KLF13, SERTAD1, ATG4B, ZNF613, Z93241.1, SDAD1, GCLC-AS1, ENSG00000235810, KLF6, SLC25A29, AP000944.1, HERPUD2,
MYD88, BDP1, FAM171A1, ABCB7, MT-TK, MAP2K5-DT, EHBP1, LYPD5, NOS3, AC107958.3, KRABD1-AS1, CCDC6, WDR89, SPAG7, SPATA41, RNPEPL1, LOC107986768, CDK4, SCIN, A2M, NACA, CYP2U1, ENSG00000274430, MRPS28, YTHDF3,
ENSG00000264311, ENSG00000262539, ENSG00000283390, LMBR1L, RPS7P4, OR2I1, VPS29, ANKHD1-EIF4EBP3, RNF144B, ENSG00000279809, PON2, CNTD1, DCPH1, CLDN10, RNA5SP216, ENSG00000243024, YPEL5P4, GHRHR, ENSG00000273750, C4orf46, NF1, BBS1, VWA3A, AHI1, ENSG00000278334,
ENSG00000276496, MFF-DT, ENSG00000245910, ENSG00000254454, DYRK4, DGKZ, ENSG00000258284, PRKAA1, TMEM198B, METAP1, AL157709.1, VPS53, SLC35F1, ATXN2L, TRIM23, MTCO1P29, OR10C1, AC135050.5, NIPSNAP2, TMEM14B-DT, ENSG00000255725, CUEDC2, DDX11-AS1, MIR3913-1, EEF1B2,
SMG7, RAD50, EEIG1, AL365203.2, BRAP, ENSG00000237054, MTCYBP37, SNORA74C-2, AC005759.1, RPS6KA1, RPL17P20, ENSG00000283269, OR4G3P, AL596325.2, DIP2B, PLEKHH1, PAK1, HASPIN, UBE2O, MT-TW, NEDD9, DYNLRB2, MED15, PITHD1, EBF4,
EOLA1, RPL23AP66, ENSG00000283253, NAGPA, CARNS1, NIPAL3, CPEB4, UGT2B4, CENPE, NUMA1, CFAP95, FN3KRP, CLEC4OP, AC024614.4, MIR148A, FBXO3, TMEM30A-DT, YTHDC1, BIRC3, BCHE, ENSG00000283549, GALK2, AC105105.4, ENSG00000277524, HOXD3,
LCT, C1orf21, NAV2-AS4, KNL1, NLGN1, THAP12, LGALS8-AS1, STK35, ZNF92, CENPS-CORT, ACADS, CUX2, SKA2, LINC02453, PLEKHB2, CTXN3, MRPL57, KCNU1, ABCD1, EPRS1, GNPDA2, CCDC22, THAP9, XRN2, LOH12CR2,
ME1, NSMCE3, CDRT15P3, ENSG00000213126, AL590730.1, KLF9, INTU, VDR, AC068888.2, CD83, RNU6-806P, PALS2, TSPAN1, CCDC73, BASP1, MAML3, IPO11, CXCR6, ABCC5-AS1, ELP1, H3C9P, IGHVIII-47-1, ZNF611, CREB3L2, CENPH,
RBM4, SLC22A23, RRAGC, ZNF680, PORCN-DT, AL139099.4, ZNF670-ZNF695, STPG2, TRMT2A, H2AC17, JADE3, RPL38, AC087388.1, RNU6-1267P, ULK3, ISG20L2, AC090116.1, TIMM9, AKR1B1, SUGCT, RPS24P12, LOC101929657, DSE, ENSG00000271853, YEATS4,
CD160, ZRANB2-DT, ZFHX4-AS1, LINC02168, RBM3, ENSG00000260658, TMUB2, ENSG00000274086, SPC24, NUP93, CNKSR3, RNU2-17P, ATG7, LOC100419712, RNF32, TSGA10IP, EPN3, NAA16, TESK2, LINC02532, NRXN3-AS2, ZGRF1, MLF1-DT, OAZ3, FBXL7,
BMP6, PPIG, KALRN, SPAM1, TCTN3, CDK14, ADAMTS5, BLMH, COG8, ATP5PO, LINC00467, RCHY1, ENSG00000256343, KRTAP13-5P, RSRP1, MED28-DT, USF3, EXOSC7, RNF34, RNU4ATAC16P, NFATC1, BLOC1S6, TXNRD2, ERI2, SEMA3D,
AC073896.4, ENSG00000258650, SLC25A53, MT-ND4L, RNU4-12P, ENSG00000232727, HEY1, CHD1L, CHURC1-FNTB, RAB27A, RNF25, CTNNA1-AS1, AC034195.1, NICN1, DPY19L2, RGSL1, LOC124906209, ST7-OT4, TGM4, CYP4Z2P, ENSG00000232455, LYRM9, CHMP4B, SMCO4, PARK7,
PRDX4, IMMP2L, RAB3D, STAU2, RBFOX3, BRWD3, UTY, ANKRD30BL, ENSG00000277553, LAMA5-AS1, RNU7-55P, PKNOX1, IL20RA, CXCL2, TMEM115, MBLAC1, TSHZ1, EXOC6, HTR5A, PXN-AS1, RN7SKP60, LBH, LOC101928450, QSOX1, RBM44,
NBEA, DAPK3, ENSG00000229289, SUOX, B3GAT1, PHGDH, DANCR, LOC101929130, IGSF23, C11orf52, RNU6-574P, GCNT1, ENSG00000279835, RPL13, PXK, HIGD2A, RPL9P22, KHDRBS3, SPAG17, USP6NL, MATN2, LRBA, AC013731.1, LINC00609, TMEM41A,
SERPINI1, LOC105374041, NEK5, RAB5B, CTNNB1, ACTB, RPL26L1-AS1, AC006482.1, RNU6-220P, QARS1, SNX29, ENSG00000283142, ZNF880, IL6ST, AC115618.1, GTF3C2, AC090539.1, TPD52, DCP2, RNF125, ENSG00000230198, GGCT, ZMYND8, MLH1, TOP3B,
CXXC4, STK40, ENSG00000230091, CENPF, AL158835.2, LINC00347, ZNF860, TMEM161A, DAB1-AS1, FAM13A, SAP30-DT, DAPL1, ENSG00000259132, ENSG00000253379, PLCH1, RCN2, NOX1, ENSG00000280304, TAX1BP1, ADAM9, COX6A1, SLC5A4-AS1, SLC35B4, AL138478.1, PPP2R5C,
MYT1, ZNF718, ENSG00000246334, LINC00680, AADACP1, ENSG00000261067, DNAJB9, AGTRAP, ZSCAN5A, AC010504.1, SNORD38A, MIR548AW, AC023632.6, MT-ND6, DRG1, FLG2, KBTBD8, INTS7, NBPF1, APEX2, LIPH, AC137630.3, TTC1, GLYATL1, PARPBP,
CDR2, MIR5700, AC139491.3, ENSG00000165121, RNA5SP78, EYS, SLC41A2, IGHV3-48, SPATA4, EPB41L1, SP4, PPBPP2, SLC22A20P, RPL7AP26, FH, ZBTB44, ADSS2, ANK3, AL157938.2, AHSA1, TMEM92-AS1, MIR924HG, ENSG00000130703, LSMEM1, RPL21,
ENSG00000251317, REXO2, CACNA1D, LINC01134, RABGEF1, BNIP3P20, ENSG00000243686, ENSG00000179362, USP40, ENSG00000249740, CCN3, TMED10, GRN, AARSD1, PABPC4, GOSR2, SRP14P5, CUBN, ZC3H10, DNAI7, SLC36A1, FAM169BP, ARHGAP28, LINC00852, SYNJ2BP,
RN7SL220P, ENSG00000183586, ELMO2P1, FAM156A, TIPARP, UTP20, PLOD3, TSIX, CFAP299, PSMA3-AS1, EIF4A3, SEPSECS, ST6GALNAC4, RPS17P6, AL139424.1, AC119677.1, RN7SL108P, TNFSF10, GP2, RNU4-86P, GBA1, H2BC21, ZCCHC9, NTAN1, PIBF1,
WDTC1, GABPA, ENSG00000257433, PAPOLG, RPS15AP23, SDCBP, SH3KBP1, KLHDC4, CADPS2, LOC127814295, ENSG00000259023, LOC105374428, CEP192, RANBP17, CLCN6, USP16, ENSG00000235685, HSH2D, ENSG00000236677, AC079584.2, ARSJ, LINC01695, RAI14, LIFR, AC009229.2,
ADH1C, TBX3, OFD1, SRP19, INTS2, KRTAP19-3, RPL13P4, CLASP2, SPINT3, ENSG00000255311, ACOX1, AC015849.2, DYRK1A, VPS13B, ZNF138, Z93930.2, ENSG00000240777, AC025754.1, ENSG00000263809, PPP1R15B, SGO1, ENSG00000273018, MIR7851, ENSG00000258273, THAP9-AS1,
SCARNA1, PRAC1, ZNF195, TMEM9, LINC02017, UBR5, TRAJ31, EPB41L4B, BRD10, BBS4, ZFP14, ENSG00000253669, SNORD114-11, RPL36P1, ENSG00000259171, MRPL42P6, ENSG00000279354, PCDH15, AP000431.2, ENSG00000233058, IMPG2, ENSG00000277694, ENSG00000265451, ZFR, MIR7153,
SEL1L, LOC100131496, E2F3, PNPLA7, MICOS10-DT, MAP3K8, MSI2, DIAPH1, ITM2A, IKZF3, TBXAS1, LINC02615, TRIM7, ZBTB45, DRAM1, AL138831.2, ENSG00000260746, MAT2A, GNG2, LINC02008, AC060766.4, AC018541.1, MPDU1, MAGI1-IT1, ZNF649,
TMEM74, BCLAF3, AMACR, ZNF467, LRRC14, GCSH, MT-TP, PSMA3, PKIA, INTS5, ENSG00000278999, TSN, MED21, ZMYND19, PKP4, CCND1, AC027279.1, TFE3, TYW1, NOD1, RPRM, AC114763.2, DYNC1I2, AL031665.2, RN7SKP212,
LINC02953, AC243972.1, TNFRSF25, DMXL1, SLC30A8, TXLNGY, TMEM52, MESD, EVI2A, KRT8, ENSG00000224311, MTMR9-AS1, DNAJA4, KRT10-AS1, ATP6V0CP3, TNPO1, KMT5C, AC013726.1, MEPCE, MRPL18, HSBP1L1, SKIC8, GNE, BBS9, MCOLN1,
ATP10B, HEMK2, AL031274.1, ENSG00000256902, BLOC1S3, TIGD3, TAF4, YBEY, AL512625.2, ENSG00000273297, LMBRD1, ENSG00000279711, TCP11L2, PARVG, CALM2, CHURC1, SH2D6, MTRFR, SEC22B, TP53I11, ENSG00000229294, OR10G3, TMEM254, WDR5B, ENSG00000272407,
FTL, PRSS23, CCT4, ENSG00000253923, ATP6V0E2, ENSG00000236474, AC062004.1, LINC01339, H2AJ, GALNT14, MFF, SF1, NR3C1, IL5RA, SON, OR52E4, RPS27AP6, FUNDC2, NFYB, SLC39A10, ENSG00000214761, AP000769.2, ZBTB14, RNU4ATAC6P, CCDC13,
CARF, ENSG00000251604, ENSG00000251586, BMP2K, AL157937.1, ENSG00000267561, KRTAP17-1, AC009686.1, SNHG10, PMEPA1

Factor: HOXB13 (homeobox B13)
